Organism: Homo sapiens
Source: TransmiR v3, ChIP-seq

Level 1: binding at a predicted promoter (105):
- hsa-mir-3183
- hsa-mir-4736
- hsa-mir-6510
- hsa-mir-12119
- hsa-mir-5190
- hsa-mir-1302-8
- hsa-mir-3675
- hsa-mir-6724-4
- hsa-mir-4496
- hsa-mir-6859-4
- hsa-mir-6724-2
- hsa-mir-3941
- hsa-mir-342
- hsa-mir-10396a
- hsa-mir-6796
- hsa-mir-6132
- hsa-mir-6787
- hsa-mir-4511
- hsa-mir-4539
- hsa-mir-451b
- hsa-mir-6529
- hsa-mir-139
- hsa-mir-6719
- hsa-mir-181c
- hsa-mir-4526
- hsa-mir-4645
- hsa-mir-4725
- hsa-mir-151a
- hsa-mir-181b-2
- hsa-mir-3193
- hsa-mir-3128
- hsa-mir-4513
- hsa-mir-4518
- hsa-mir-9-1
- hsa-mir-6724-1
- hsa-mir-4489
- hsa-mir-1180
- hsa-mir-10396b
- hsa-mir-302a
- hsa-mir-3648-1
- hsa-mir-619
- hsa-mir-3649
- hsa-mir-1184-1
- hsa-mir-365b
- hsa-mir-302d
- hsa-mir-181a-2
- hsa-mir-492
- hsa-mir-5693
- hsa-mir-302b
- hsa-mir-3648-2
- hsa-mir-422a
- hsa-mir-4493
- hsa-mir-200c
- hsa-mir-22
- hsa-mir-4654
- hsa-mir-558
- hsa-mir-4537
- hsa-mir-4520-2
- hsa-mir-6784
- hsa-mir-92b
- hsa-mir-367
- hsa-mir-302c
- hsa-mir-4298
- hsa-mir-10401
- hsa-mir-4317
- hsa-mir-3681
- hsa-mir-6771
- hsa-mir-12136
- hsa-mir-4451
- hsa-mir-3975
- hsa-mir-4477b
- hsa-mir-10399
- hsa-mir-141
- hsa-mir-3155a
- hsa-mir-1184-3
- hsa-mir-4538
- hsa-mir-4655
- hsa-mir-4507
- hsa-mir-3652
- hsa-mir-4256
- hsa-mir-1184-2
- hsa-mir-4439
- hsa-mir-4425
- hsa-mir-5087
- hsa-mir-3927
- hsa-mir-6724-3
- hsa-mir-33b
- hsa-mir-12127
- hsa-mir-6077
- hsa-mir-6871
- hsa-mir-4999
- hsa-mir-4296
- hsa-mir-3679
- hsa-mir-556
- hsa-mir-6860
- hsa-mir-6879
- hsa-mir-6777
- hsa-mir-6791
- hsa-mir-4801
- hsa-mir-4278
- hsa-mir-6893
- hsa-mir-6891
- hsa-mir-181d
- hsa-mir-8072
- hsa-mir-9903

Level 2: binding at a promoter supported by high-throughput data (45):
- hsa-let-7a-1
- hsa-let-7d
- hsa-let-7f-1
- hsa-mir-1236
- hsa-mir-1294
- hsa-mir-1296
- hsa-mir-1303
- hsa-mir-1306
- hsa-mir-146a
- hsa-mir-3142
- hsa-mir-3150a
- hsa-mir-3173
- hsa-mir-3189
- hsa-mir-33a
- hsa-mir-340
- hsa-mir-3618
- hsa-mir-3910-2
- hsa-mir-3939
- hsa-mir-4257
- hsa-mir-4263
- hsa-mir-4461
- hsa-mir-4485
- hsa-mir-4506
- hsa-mir-4666a
- hsa-mir-4779
- hsa-mir-4782
- hsa-mir-5001
- hsa-mir-5009
- hsa-mir-5094
- hsa-mir-5690
- hsa-mir-590
- hsa-mir-591
- hsa-mir-621
- hsa-mir-637
- hsa-mir-640
- hsa-mir-648
- hsa-mir-6735
- hsa-mir-6736
- hsa-mir-6806
- hsa-mir-6816
- hsa-mir-6840
- hsa-mir-6848
- hsa-mir-6861
- hsa-mir-6878
- hsa-mir-7847

Transcription factor: BCL11A (BCL11 transcription factor A)
